# establishment of sister chromatid cohesion

Organism: Mus musculus
Source: Gene Ontology annotations
Aspect: biological process
Evidence codes: IBA biological aspect of ancestor

The process in which the sister chromatids of a replicated chromosome become associated with each other during S phase.

Genes annotated directly (1):
- Ddx11 (DEAD/H box helicase 11): involved in, IBA

Further genes annotated to more specific terms (3):
Naa50, Stag3, Nipbl

Identifier: GO:0034085
Parent terms: is a cell cycle process; part of sister chromatid cohesion
Child terms with annotated genes: establishment of mitotic sister chromatid cohesion (2); establishment of meiotic sister chromatid cohesion (1)
